microRNA set: Adamts8
Species: Mus musculus
Database: miEAA, miRTarBase mature

microRNAs (1):
- mmu-miR-301b-3p
